H3C13 (Homo sapiens): relations recorded in curated interaction databases

H3C13 interacts with ABCB11 (IntAct) [PMID 30021884]; ACE2 (BioGRID) [PMID 36057605]; ADGB (IntAct) [PMID 30021884]; AGR2 (BioGRID) [PMID 30575818]; ANP32A (BioGRID) [PMID 29104064]; ANP32B (BioGRID) [PMID 29104064]; AP1S2 (BioGRID) [PMID 17704213]; ARID4A (BioGRID) [PMID 22247551]; ASF1A (IntAct/DIP) [PMID 26167883]; ASH2L (IntAct) [PMID 19556245]; ASXL2 (BioGRID) [PMID 20581860]; ATAD5 (IntAct) [PMID 30021884]; ATRX (BioGRID) [PMID 21666677, 21666679]; ATXN10 (IntAct) [PMID 32814053]; ATXN2L (BioGRID) [PMID 29104064]; ATXN7L3 (IntAct/BioGRID) [PMID 24981860]; AURKB (BioGRID) [PMID 20929775, 21658950, 31586073]; BAG6 (BioGRID) [PMID 22373577]; BICD2 (IntAct) [PMID 30021884]; BIRC5 (BioGRID) [PMID 20929775]; BPTF (IntAct) [PMID 21596426]; BRCA1 (BioGRID) [PMID 12419249]; BRD1 (BioGRID) [PMID 21720545]; BRD4 (BioGRID) [PMID 18500820, 31239290]; BRD7 (BioGRID) [PMID 16265664].
H3C13 interacts with BRPF1 (BioGRID) [PMID 21720545]; BTF3 (BioGRID) [PMID 33644029]; CAMK2A (IntAct/BioGRID) [PMID 31980649]; CBX2 (IntAct/DIP/BioGRID) [PMID 18927235]; CBX4 (IntAct/DIP/BioGRID) [PMID 18927235]; CBX5 (IntAct/BioGRID) [PMID 11336697, 24981860]; CBX6 (IntAct/DIP/BioGRID) [PMID 18927235]; CBX7 (IntAct/DIP/BioGRID) [PMID 18927235]; CBX8 (IntAct/DIP/BioGRID) [PMID 18927235]; CCR1 (BioGRID) [PMID 33961781]; CD81 (BioGRID) [PMID 23463506]; CDCA8 (BioGRID) [PMID 20929775]; CDK8 (BioGRID) [PMID 22379099]; CDK9 (BioGRID) [PMID 26209609]; CDKL1 (IntAct) [PMID 30021884]; CENPB (BioGRID) [PMID 29104064]; CENPV (HPRD) [PMID 11714725]; CFTR (IntAct) [PMID 36012204]; CHAF1A (IntAct/DIP/BioGRID) [PMID 21724829, 23075851]; CHAF1B (BioGRID) [PMID 21724829]; CHD4 (IntAct/BioGRID) [PMID 18485871, 28977666]; CHUK (BioGRID) [PMID 17643371]; CIT (BioGRID) [PMID 31586073]; CTBP1 (IntAct) [PMID 31041561]; CTBP2 (BioGRID) [PMID 30585266].
H3C13 interacts with CTSL (BioGRID) [PMID 21326229]; CUL4A (IntAct) [PMID 17041588]; CUL4B (BioGRID) [PMID 28225217]; CUL7 (BioGRID) [PMID 24711643]; CXXC1 (BioGRID) [PMID 18082152]; DAXX (IntAct/DIP/BioGRID) [PMID 23075851, 25416818]; DBH (IntAct) [PMID 32814053]; DCPS (BioGRID) [PMID 29478914]; DCTN5 (BioGRID) [PMID 35831314]; DDB1 (IntAct) [PMID 17041588]; DDB2 (BioGRID) [PMID 22334663]; DDRGK1 (BioGRID) [PMID 32807901]; DIAPH1 (IntAct) [PMID 30021884]; DNMT3L (BioGRID) [PMID 17687327]; DNTTIP2 (BioGRID) [PMID 12786946]; DOT1L (IntAct/BioGRID) [PMID 20203130, 21726816, 22373577]; DPF3 (BioGRID) [PMID 27402533]; DPY30 (IntAct) [PMID 19556245]; DYNC1I2 (BioGRID) [PMID 28718761]; EED (IntAct) [PMID 20974918]; EHMT2 (BioGRID) [PMID 14985713, 15269344, 21495674, 22387026]; ELK4 (IntAct/BioGRID) [PMID 31980649]; ELP1 (HPRD) [PMID 11714725]; ELP2 (HPRD) [PMID 11714725]; ELP3 (BioGRID) [PMID 11818576].
H3C13 interacts with ELP4 (HPRD) [PMID 11714725]; EP300 (BioGRID) [PMID 16096645]; EPB41L2 (BioGRID) [PMID 35831314]; ESF1 (BioGRID) [PMID 29104064]; ESR1 (IntAct/BioGRID) [PMID 31527615]; FAM193A (IntAct) [PMID 30021884]; FANCD2 (BioGRID) [PMID 31180492]; FMNL3 (IntAct) [PMID 30021884]; FN1 (BioGRID) [PMID 19738201]; FTSJ3 (IntAct) [PMID 30021884]; G3BP1 (BioGRID) [PMID 29104064]; GFAP (IntAct) [PMID 32814053]; GPR75 (HPRD) [PMID 11714725]; GTF3C4 (BioGRID) [PMID 10523658]; H1-0 (BioGRID) [PMID 35271311]; H1-1 (IntAct) [PMID 30021884]; H1-2 (IntAct) [PMID 30021884]; H1-3 (IntAct) [PMID 30021884]; H1-4 (IntAct) [PMID 30021884]; H1-5 (IntAct) [PMID 30021884]; H2AC12 (IntAct) [PMID 30021884]; H2AC14 (IntAct) [PMID 30021884]; H2AC20 (IntAct/BioGRID) [PMID 24981860, 30021884]; H2AC21 (IntAct) [PMID 30021884]; H2AC4 (IntAct/BioGRID) [PMID 27248496, 29104064, 30021884].
H3C13 interacts with H2AC8 (IntAct/BioGRID) [PMID 27248496, 29104064, 30021884]; H2AX (BioGRID) [PMID 21704408, 24981860, 29104064]; H2AZ1 (BioGRID) [PMID 28242625]; H2BC10 (BioGRID) [PMID 29104064]; H2BC12L (IntAct) [PMID 30021884]; H2BC13 (IntAct) [PMID 30021884]; H2BC14 (IntAct) [PMID 30021884]; H2BC21 (IntAct/BioGRID) [PMID 30021884, 35271311]; H2BC3 (BioGRID) [PMID 27248496]; H2BC4 (BioGRID) [PMID 29104064]; H2BC5 (IntAct) [PMID 30021884]; H2BC6 (BioGRID) [PMID 29104064]; H2BC7 (BioGRID) [PMID 29104064]; H2BC8 (BioGRID) [PMID 29104064]; H2BC9 (IntAct) [PMID 30021884]; H3-3A (IntAct/BioGRID) [PMID 24981860, 30021884, 35831314]; H3-3B (IntAct/BioGRID) [PMID 24981860, 30021884, 35831314]; H3-4 (IntAct) [PMID 30021884]; H3C1 (BioGRID) [PMID 24981860]; H3C10 (BioGRID) [PMID 24981860]; H3C11 (BioGRID) [PMID 24981860]; H3C12 (BioGRID) [PMID 24981860]; H3C2 (BioGRID) [PMID 24981860]; H3C3 (BioGRID) [PMID 24981860]; H3C4 (BioGRID) [PMID 24981860].
H3C13 interacts with H3C6 (BioGRID) [PMID 24981860]; H3C7 (BioGRID) [PMID 24981860]; H3C8 (BioGRID) [PMID 24981860]; H4C1 (IntAct/DIP/BioGRID) [PMID 21596426, 23075851, 26167883, 27248496, 29104064, 30021884 and 1 more]; H4C11 (IntAct/DIP/BioGRID) [PMID 21596426, 23075851, 26167883, 27248496, 29104064, 30021884 and 1 more]; H4C12 (IntAct/DIP/BioGRID) [PMID 21596426, 23075851, 26167883, 27248496, 29104064, 30021884 and 1 more]; H4C13 (IntAct/DIP/BioGRID) [PMID 21596426, 23075851, 26167883, 27248496, 29104064, 30021884 and 1 more]; H4C14 (IntAct/DIP/BioGRID) [PMID 21596426, 23075851, 26167883, 27248496, 29104064, 30021884 and 1 more]; H4C15 (IntAct/DIP/BioGRID) [PMID 21596426, 23075851, 26167883, 27248496, 29104064, 30021884 and 1 more]; H4C16 (IntAct/DIP/BioGRID) [PMID 21596426, 23075851, 26167883, 27248496, 29104064, 30021884 and 1 more]; H4C2 (IntAct/DIP/BioGRID) [PMID 21596426, 23075851, 26167883, 27248496, 29104064, 30021884 and 1 more]; H4C3 (IntAct/DIP/BioGRID) [PMID 21596426, 23075851, 26167883, 27248496, 29104064, 30021884 and 1 more]; H4C4 (IntAct/DIP/BioGRID) [PMID 21596426, 23075851, 26167883, 27248496, 29104064, 30021884 and 1 more]; H4C5 (IntAct/DIP/BioGRID) [PMID 21596426, 23075851, 26167883, 27248496, 29104064, 30021884 and 1 more]; H4C6 (IntAct/DIP/BioGRID) [PMID 21596426, 23075851, 26167883, 27248496, 29104064, 30021884 and 1 more]; H4C7 (IntAct) [PMID 30021884]; H4C8 (IntAct/DIP/BioGRID) [PMID 21596426, 23075851, 26167883, 27248496, 29104064, 30021884 and 1 more]; H4C9 (IntAct/DIP/BioGRID) [PMID 21596426, 23075851, 26167883, 27248496, 29104064, 30021884 and 1 more]; HDAC1 (IntAct) [PMID 18485871]; HDAC2 (IntAct) [PMID 18485871]; HDAC9 (BioGRID) [PMID 12590135]; HDGFL2 (BioGRID) [PMID 21720545]; HIRA (BioGRID) [PMID 21724829]; HMGA1 (IntAct) [PMID 30021884]; HMGA2 (BioGRID) [PMID 36835656].
H3C13 interacts with HMGB1 (IntAct/BioGRID) [PMID 29721183]; HMGN2 (IntAct) [PMID 30021884]; HMGN5 (BioGRID) [PMID 35271311]; HNF4A (BIND) [PMID 14988562]; HNRNPF (BioGRID) [PMID 29104064]; HNRNPH1 (BioGRID) [PMID 29104064]; HSPA1A (BioGRID) [PMID 29104064]; HSPA1B (BioGRID) [PMID 29104064]; HSPA7 (IntAct/BioGRID) [PMID 29104064, 30021884]; HSPA8 (BioGRID) [PMID 29104064]; HTATSF1 (BioGRID) [PMID 29104064]; HTT (IntAct) [PMID 32814053]; ICAM1 (BioGRID) [PMID 23463506]; IFNGR1 (BioGRID) [PMID 21689637]; IGSF8 (BioGRID) [PMID 23463506]; INCENP (BioGRID) [PMID 20929775]; ING1 (BioGRID) [PMID 18533182]; ING4 (BioGRID) [PMID 18381289]; ITGA4 (BioGRID) [PMID 22623428]; JADE1 (BioGRID) [PMID 19187766]; JAK2 (BioGRID) [PMID 21689637]; JPH3 (IntAct) [PMID 32814053]; KAT2A (BioGRID) [PMID 16096645]; KAT2B (BioGRID) [PMID 11818576, 22100137]; KAT5 (BioGRID) [PMID 21668587, 22081016].
H3C13 interacts with KAT6A (BioGRID) [PMID 20581860]; KDM1A (BioGRID) [PMID 15620353, 17687328, 34079125]; KDM2A (BioGRID/HPRD) [PMID 16362057, 21251613]; KDM2B (IntAct/BioGRID) [PMID 24981860]; KDM3A (BioGRID) [PMID 16603237]; KDM4A (IntAct) [PMID 23219879]; KDM4B (IntAct) [PMID 23219879]; KDM4C (IntAct/BioGRID) [PMID 21575637, 23219879]; KDM5A (BioGRID) [PMID 17320161]; KDM5C (BioGRID) [PMID 17320160, 17320161, 17468742]; KDM6A (BioGRID) [PMID 21575637]; KIF14 (BioGRID) [PMID 31586073]; KIF20A (BioGRID) [PMID 31586073]; KIF3A (IntAct) [PMID 30021884]; KMT2A (IntAct/BioGRID) [PMID 19556245, 21726816]; KMT2B (BioGRID) [PMID 22266653]; KMT2C (BioGRID) [PMID 12482968, 22266653]; KMT2D (BioGRID) [PMID 22266653]; KPNA5 (IntAct) [PMID 22810585]; LALBA (BioGRID) [PMID 12888554]; LAMA2 (IntAct) [PMID 30021884]; LIN28A (IntAct) [PMID 34816099]; LMNA (IntAct) [PMID 20580717]; LRBA (IntAct) [PMID 30021884]; MACROH2A1 (BioGRID) [PMID 24981860].
H3C13 interacts with MAP4K4 (BioGRID) [PMID 35271311]; MAPK14 (HPRD) [PMID 11714725]; MAST2 (IntAct) [PMID 30021884]; MCM2 (IntAct/DIP/BioGRID) [PMID 25963833, 26167883, 35831314]; MCM5 (BioGRID) [PMID 25963833]; MECOM (BioGRID) [PMID 30462309]; MECP2 (BioGRID) [PMID 12427740, 21278419]; METTL14 (BioGRID) [PMID 29507755]; MPHOSPH8 (BioGRID) [PMID 35831314]; MRPS9 (IntAct) [PMID 30021884]; MSL2 (BioGRID) [PMID 21726816]; MTA1 (BioGRID) [PMID 22294699]; MTA2 (IntAct/BioGRID) [PMID 18485871, 35831314]; MYC (BioGRID) [PMID 36424410]; MYH10 (BioGRID) [PMID 35831314]; MYLK2 (IntAct/BioGRID) [PMID 31980649]; NANOG (BioGRID) [PMID 26687479]; NAP1L1 (BioGRID) [PMID 29104064]; NAP1L4 (BioGRID) [PMID 11073993, 29104064]; NASP (IntAct/BioGRID/HPRD) [PMID 16189514, 29104064, 32296183]; NCBP1 (IntAct) [PMID 32960270]; NCK1 (BioGRID) [PMID 35271311]; NCL (BioGRID) [PMID 29104064]; NCOA6 (BioGRID) [PMID 12482968]; NDUFV2 (IntAct) [PMID 32814053].
H3C13 interacts with NECAP1 (BioGRID) [PMID 35271311]; NEIL1 (IntAct) [PMID 30021884]; NFXL1 (BioGRID) [PMID 29104064]; NOC2L (IntAct) [PMID 16322561]; NOP2 (IntAct) [PMID 30021884]; NOS3 (IntAct) [PMID 32814053]; NPM3 (BioGRID) [PMID 29104064]; NR2C2 (BioGRID) [PMID 30463901]; NRAS (BioGRID) [PMID 30639242]; NRDC (BioGRID) [PMID 22294699]; NSD2 (BioGRID) [PMID 21720545]; NUCKS1 (BioGRID) [PMID 35271311]; NUMA1 (BioGRID) [PMID 35271311]; OBSL1 (BioGRID) [PMID 24711643]; OPA3 (IntAct) [PMID 30021884]; OPTN (IntAct) [PMID 32814053]; P4HB (BioGRID) [PMID 29104064]; PADI4 (BioGRID) [PMID 15339660]; PALD1 (IntAct) [PMID 30021884]; PARP1 (BioGRID) [PMID 35271311]; PARP3 (IntAct/BioGRID) [PMID 17353931, 30021884]; PCNA (BioGRID) [PMID 22387026]; PDHA1 (IntAct/BioGRID) [PMID 29128334]; PDIA3 (BioGRID) [PMID 29104064]; PHAX (IntAct/BioGRID) [PMID 26496610].
H3C13 interacts with PHF2 (BioGRID) [PMID 22294699]; PHF21A (BioGRID) [PMID 17687328]; PHIP (BioGRID) [PMID 29089422]; PIAS1 (BioGRID) [PMID 34537242]; PIM1 (BioGRID) [PMID 17643117]; PKM (IntAct) [PMID 24606918]; PKN1 (BioGRID) [PMID 18066052]; PLEKHA4 (BioGRID) [PMID 31091453]; PML (BioGRID) [PMID 34795231]; POU5F1 (BioGRID) [PMID 26687479]; PRC1 (BioGRID) [PMID 31586073]; PRDM1 (BioGRID) [PMID 14985713]; PRDM16 (BioGRID) [PMID 30462309]; PRKAB2 (IntAct) [PMID 24625528]; PRKACB (BioGRID) [PMID 34244791]; PRKCB (IntAct/BioGRID) [PMID 31980649]; PRKN (BioGRID) [PMID 35256949]; PRMT6 (BioGRID) [PMID 18077460, 18079182, 23349634]; PTMA (HPRD) [PMID 8814229]; PWWP3A (BioGRID) [PMID 21720545]; RAD18 (IntAct/BioGRID) [PMID 24981860, 31076518]; RALBP1 (IntAct/BioGRID) [PMID 31980649]; RANGAP1 (BioGRID) [PMID 35831314]; RBBP4 (BIND/IntAct/HPRD) [PMID 12628926, 18485871]; RBBP5 (IntAct/BioGRID) [PMID 12482968, 19556245].
H3C13 interacts with RBBP7 (IntAct/BioGRID) [PMID 18485871, 29104064]; RC3H1 (BioGRID) [PMID 30209976]; RERE (BioGRID) [PMID 18451879]; REST (BioGRID) [PMID 27976729]; RIOK1 (BioGRID) [PMID 21081503]; RMDN1 (BioGRID) [PMID 24981860]; RNF123 (BioGRID) [PMID 29676528]; RNF20 (BioGRID) [PMID 21443952]; RNF4 (BioGRID) [PMID 24714598, 29180619]; RPS23 (BioGRID) [PMID 35831314]; RPS6KA3 (IntAct/BioGRID) [PMID 31980649]; RPS6KA5 (BioGRID) [PMID 15010469]; RRP8 (IntAct) [PMID 18485871]; RRS1 (IntAct) [PMID 30021884]; RSF1 (BioGRID) [PMID 29104064]; RUVBL2 (BioGRID) [PMID 35271311]; SAMD14 (IntAct) [PMID 30021884]; SET (BioGRID) [PMID 29104064]; SETD1A (BioGRID) [PMID 22266653]; SETD1B (BioGRID) [PMID 22266653]; SETD7 (HPRD) [PMID 16415881]; SETDB1 (BioGRID) [PMID 11959841]; SIRT1 (IntAct) [PMID 18485871]; SLC16A11 (IntAct) [PMID 28666119]; SLFN11 (BioGRID) [PMID 33536335].
H3C13 interacts with SLITRK3 (IntAct) [PMID 30021884]; SMARCA4 (BioGRID) [PMID 17274598]; SMARCA5 (BioGRID) [PMID 35831314]; SMC2 (BioGRID) [PMID 21633354]; SMYD2 (BioGRID) [PMID 21678921]; SNCA (IntAct/BioGRID) [PMID 16959795, 32814053]; SPIN1 (BioGRID) [PMID 29104064]; SSRP1 (BioGRID) [PMID 29104064, 35271311]; STAT1 (BioGRID) [PMID 21689637]; STAT6 (HPRD) [PMID 11509556]; SUV39H1 (IntAct/BioGRID) [PMID 14985713, 18485871]; SUZ12 (IntAct/BioGRID) [PMID 24981860]; SYNJ2 (IntAct) [PMID 30021884]; TAAR3P (IntAct) [PMID 30021884]; TAF1B (BioGRID) [PMID 17179179]; TANK (IntAct/BioGRID) [PMID 30561431]; TBL1X (BioGRID) [PMID 12628926]; TOMM70 (IntAct) [PMID 36217030]; TRIM67 (BioGRID) [PMID 36215168]; UBE2A (BioGRID) [PMID 24981860]; UBR7 (BioGRID) [PMID 29104064]; UBTF (BioGRID) [PMID 29104064]; UFL1 (BioGRID) [PMID 32807901]; UHRF1 (BioGRID) [PMID 21489993, 22294699, 22837395, 23022729]; VCAM1 (BioGRID) [PMID 19738201].
H3C13 interacts with VCP (BioGRID) [PMID 35831314]; VIRMA (BioGRID) [PMID 29507755]; VPS33B (BioGRID) [PMID 29778605]; VRK1 (BioGRID) [PMID 17938195]; WDHD1 (BioGRID) [PMID 21725360]; WDR5 (IntAct) [PMID 17041588, 19556245]; WDR76 (BioGRID) [PMID 27248496, 31353912]; XIST (BioGRID) [PMID 12419249]; YWHAQ (BioGRID) [PMID 18059471]; ZC3H18 (IntAct/BioGRID) [PMID 29298432]; ZRANB1 (BioGRID) [PMID 35944360]; ZRANB3 (IntAct) [PMID 30021884].
H3C13 is affected by double-stranded DNA (IntAct) [PMID 14681455, 26694698].
H3C13 is in a complex with H2AC4 (IntAct) [PMID 14681455, 26694698]; H2AC8 (IntAct) [PMID 14681455, 26694698]; H2BC11 (IntAct) [PMID 14681455, 26694698]; H4C1 (IntAct) [PMID 14681455, 26694698]; H4C11 (IntAct) [PMID 14681455, 26694698]; H4C12 (IntAct) [PMID 14681455, 26694698]; H4C13 (IntAct) [PMID 14681455, 26694698]; H4C14 (IntAct) [PMID 14681455, 26694698]; H4C15 (IntAct) [PMID 14681455, 26694698]; H4C16 (IntAct) [PMID 14681455, 26694698]; H4C2 (IntAct) [PMID 14681455, 26694698]; H4C3 (IntAct) [PMID 14681455, 26694698]; H4C4 (IntAct) [PMID 14681455, 26694698]; H4C5 (IntAct) [PMID 14681455, 26694698]; H4C6 (IntAct) [PMID 14681455, 26694698]; H4C8 (IntAct) [PMID 14681455, 26694698]; H4C9 (IntAct) [PMID 14681455, 26694698].